Organism: Mus musculus
Source: miEAA, miRTarBase mature

microRNAs (3):
mmu-miR-17-5p, mmu-miR-362-5p, mmu-miR-9-5p

microRNA set: M6pr
